calcium ion transport into cytosol
Canis lupus familiaris, Gene Ontology annotations

The directed movement of calcium ions (Ca2+) into the cytosol.

Identifier: GO:0060402
Parent terms: is a positive regulation of cytosolic calcium ion concentration; is a calcium ion transmembrane import into cytosol
Aspect: biological process
Evidence codes: IBA biological aspect of ancestor; IEA electronic annotation

Genes annotated directly (2):
- CACNA1I (calcium voltage-gated channel subunit alpha1 I): involved in, IBA
- RYR2 (ryanodine receptor 2): involved in, IEA
